Organism: Homo sapiens
Source: Gene Ontology annotations
Aspect: molecular function
Evidence codes: IDA direct assay; IEA electronic annotation; IMP mutant phenotype

Genes annotated directly (3):
- AGXT (alanine--glyoxylate aminotransferase): enables, IDA (has input L-serine) PMID:18492492
- ASS1 (argininosuccinate synthase 1): enables, IMP (occurs in liver; has input citrulline) PMID:7977368
- CASR (calcium sensing receptor): enables, IDA PMID:27434672

Genes annotated directly: enables, IEA (10):
- TAT (tyrosine aminotransferase)
- SCLY (selenocysteine lyase)
- KARS1 (lysyl-tRNA synthetase 1)
- AARS1 (alanyl-tRNA synthetase 1)
- OTC (ornithine transcarbamylase)
- SLC6A11 (solute carrier family 6 member 11)
- CAD (carbamoyl-phosphate synthetase 2, aspartate transcarbamylase, and dihydroorotase)
- SLC1A3 (solute carrier family 1 member 3)
- SHMT2 (serine hydroxymethyltransferase 2)
- TDO2 (tryptophan 2,3-dioxygenase)

Further genes annotated to more specific terms (33):
CASTOR1, CPS1, GCLC, GLRA1, GLRA2, GLRA3, GLRB, GLUD1, GLUD2, GNMT, GPR143, GRIN1, GRIN2B, GRIN2D, GRIN3A, GRIN3B, GRM7, NOS1, NOS2, NOS3, RARS1, SESN1, SESN2, SESN3, SHMT1,
SLC38A9, SLC7A6, SRR, THNSL2, TM4SF5, UBR1, UBR2, YARS2

GO term: amino acid binding
Binding to an amino acid, organic acids containing one or more amino substituents.
Identifier: GO:0016597
Parent terms: is a binding
Child terms with annotated genes: glycine binding (10); glutamate binding (7); arginine binding (8); aspartate binding (1); L-leucine binding (7); serine binding (4); L-DOPA binding (1); L-tyrosine binding (2)
